# entrainment of circadian clock by photoperiod

Organism: Sus scrofa
Source: Gene Ontology annotations
Aspect: biological process
Evidence codes: IBA biological aspect of ancestor; IEA electronic annotation; ISS sequence or structural similarity

The synchronization of a circadian rhythm to photoperiod, the intermittent cycle of light (day) and dark (night).

Genes annotated directly (6):
- ID2 (inhibitor of DNA binding 2): involved in, ISS; IEA
- PER2 (period circadian regulator 2): involved in, IBA
- PER3 (period circadian regulator 3): involved in, IBA
- PPP1CB (protein phosphatase 1 catalytic subunit beta): involved in, ISS
- RBM4B (RNA binding motif protein 4B): involved in, ISS
- TP53 (tumor protein p53): involved in, ISS

Genes annotated directly: involved in, IEA (8):
- ATOH7 (atonal bHLH transcription factor 7)
- USP2 (ubiquitin specific peptidase 2)
- PML (PML nuclear body scaffold)
- CRTC1 (CREB regulated transcription coactivator 1)
- PDE6B (phosphodiesterase 6B)
- BHLHE40 (basic helix-loop-helix family member e40)
- SIK1 (salt inducible kinase 1)
- PPP1CC (protein phosphatase 1 catalytic subunit gamma)

Genes annotated directly: involved in, IBA; IEA (5):
FBXL3, FBXL21, CRY1, CRY2, PER1

Identifier: GO:0043153
Synonyms: photoentrainment of circadian clock
Parent terms: is a photoperiodism; is a entrainment of circadian clock
